# Megalencephaly-severe kyphoscoliosis-overgrowth syndrome ORPHA:457359

Organism: Homo sapiens
Source: Enrichr library Orphanet Augmented 2021
Set type: genes associated with a disease
Resource: http://www.orphadata.org/

Genes (101):
- ZC3H6 (zinc finger CCCH-type containing 6)
- HEATR5B (HEAT repeat containing 5B)
- FRYL (FRY like transcription coactivator)
- ATP9B (ATPase phospholipid transporting 9B)
- VPS13D (vacuolar protein sorting 13 homolog D)
- XRN1 (5'-3' exoribonuclease 1)
- MGA (MAX dimerization protein MGA)
- CEP350 (centrosomal protein 350)
- MON2 (MON2 regulator of endosome-to-Golgi trafficking)
- ZNF407 (zinc finger protein 407)
- VPS13C (vacuolar protein sorting 13 homolog C)
- SZT2 (SZT2 subunit of KICSTOR complex)
- SHPRH (SNF2 histone linker PHD RING helicase)
- KIDINS220 (kinase D interacting substrate 220)
- CLASP1 (cytoplasmic linker associated protein 1)
- ANKRD36 (ankyrin repeat domain 36)
- SMG1P3 (SMG1 pseudogene 3)
- WDR7 (WD repeat domain 7)
- HELZ (helicase with zinc finger)
- AKAP9 (A-kinase anchoring protein 9)
- TTBK2 (tau tubulin kinase 2)
- TAF1 (TATA-box binding protein associated factor 1)
- RAPGEF6 (Rap guanine nucleotide exchange factor 6)
- ZNF292 (zinc finger protein 292)
- DENND4A (DENN domain containing 4A)
- ZBTB37 (zinc finger and BTB domain containing 37)
- RALGAPA1 (Ral GTPase activating protein catalytic subunit alpha 1)
- NR2C2 (nuclear receptor subfamily 2 group C member 2)
- MED13L (mediator complex subunit 13L)
- HERC1 (HECT and RLD domain containing E3 ubiquitin protein ligase family member 1)
- MACF1 (microtubule actin crosslinking factor 1)
- NIPBL (NIPBL cohesin loading factor)
- DMXL1 (Dmx like 1)
- DDX6 (DEAD-box helicase 6)
- USP34 (ubiquitin specific peptidase 34)
- KMT2A (lysine methyltransferase 2A)
- VPS8 (VPS8 subunit of CORVET complex)
- PHF3 (PHD finger protein 3)
- VPS13B (vacuolar protein sorting 13 homolog B)
- ASH1L (ASH1 like histone lysine methyltransferase)
- INO80D (INO80 complex subunit D)
- CHD9 (chromodomain helicase DNA binding protein 9)
- USP24 (ubiquitin specific peptidase 24)
- DOP1A (DOP1 leucine zipper like protein A)
- GPATCH2L (G-patch domain containing 2 like)
- PIKFYVE (phosphoinositide kinase, FYVE-type zinc finger containing)
- ZZEF1 (zinc finger ZZ-type and EF-hand domain containing 1)
- ATM (ATM serine/threonine kinase)
- UBR1 (ubiquitin protein ligase E3 component n-recognin 1)
- SYNE1 (spectrin repeat containing nuclear envelope protein 1)
- RICTOR (RPTOR independent companion of MTOR complex 2)
- UBR3 (ubiquitin protein ligase E3 component n-recognin 3)
- LNPEP (leucyl and cystinyl aminopeptidase)
- CLASP2 (cytoplasmic linker associated protein 2)
- TAOK1 (TAO kinase 1)
- AGO3 (argonaute RISC catalytic component 3)
- PHC3 (polyhomeotic homolog 3)
- PCF11 (PCF11 cleavage and polyadenylation factor subunit)
- BRAF (B-Raf proto-oncogene, serine/threonine kinase)
- ZNF236 (zinc finger protein 236)
- DYRK1A (dual specificity tyrosine phosphorylation regulated kinase 1A)
- SPG11 (SPG11 vesicle trafficking associated, spatacsin)
- MYO9A (myosin IXA)
- EPS15 (epidermal growth factor receptor pathway substrate 15)
- CHD6 (chromodomain helicase DNA binding protein 6)
- HMBOX1 (homeobox containing 1)
- BIRC6 (baculoviral IAP repeat containing 6)
- SETD2 (SET domain containing 2, histone lysine methyltransferase)
- SETX (senataxin)
- KMT2C (lysine methyltransferase 2C)
- CHD2 (chromodomain helicase DNA binding protein 2)
- BAZ2B (bromodomain adjacent to zinc finger domain 2B)
- PCM1 (pericentriolar material 1)
- MBD5 (methyl-CpG binding domain protein 5)
- NKTR (natural killer cell triggering receptor)
- BLTP1 (bridge-like lipid transfer protein family member 1)
- HECTD4 (HECT domain E3 ubiquitin protein ligase 4)
- BRD10 (bromodomain containing 10)
- RC3H1 (ring finger and CCCH-type domains 1)
- KDM5A (lysine demethylase 5A)
- USF3 (upstream transcription factor family member 3)
- SMG1P1 (SMG1 pseudogene 1)
- REV3L (REV3 like, DNA directed polymerase zeta catalytic subunit)
- KAT6A (lysine acetyltransferase 6A)
- CARF (calcium responsive transcription factor)
- RPAP2 (RNA polymerase II associated protein 2)
- UBN2 (ubinuclein 2)
- MYCBP2 (MYC binding protein 2)
- UBR2 (ubiquitin protein ligase E3 component n-recognin 2)
- ATG2B (autophagy related 2B)
- BRWD1 (bromodomain and WD repeat domain containing 1)
- PTPN4 (protein tyrosine phosphatase non-receptor type 4)
- AP000769
- BOD1L1 (biorientation of chromosomes in cell division 1 like 1)
- ATAD2B (ATPase family AAA domain containing 2B)
- DDHD1 (DDHD domain containing 1)
- SENP7 (SUMO specific peptidase 7)
- TTN (titin)
- TNRC6B (trinucleotide repeat containing adaptor 6B)
- SMG1 (SMG1 nonsense mediated mRNA decay associated PI3K related kinase)
- CEP192 (centrosomal protein 192)
